Organism: Homo sapiens
Source: Harmonizome dataset GeneRIF Biological Term Annotations
Set type: biological term
Association: gene-biological term associations from literature-supported statements describing functions of genes
Measurement: association by literature curation

Genes (8):
BRCA2, CCND1, CYP1A1, DNMT1, DNMT3B, NAT1, PPARG, RAD51B

Gene set: mutagen
